Disease: ichthyosis vulgaris
Species: Homo sapiens
Database: Alliance of Genome Resources disease annotations
Description: An ichthyosis that has material basis in heterozygous mutation in the filaggrin gene (FLG) on chromosome 1q21 and is characterized by dead skin cells accumulate in thick, dry scales on your skin's surface.
Identifier: DOID:1702
Synonyms: ichthyosis simplex; ichthyosis simplices
Parent terms: is a autosomal dominant disease; is a ichthyosis; is a Genetic Skin Diseases
Evidence codes: IAGP association of genotype and phenotype; IEA electronic annotation

Associated genes (2):
- LBR (lamin B receptor): implicated via orthology, IEA based on Lbr (Mmu)
- FLG (filaggrin): implicated, IAGP PMID:16444271; IAGP
